GO term: oxidoreductase activity, acting on the CH-NH2 group of donors, NAD or NADP as acceptor
Species: Canis lupus familiaris
Database: Gene Ontology annotations
Description: Catalysis of an oxidation-reduction (redox) reaction in which a CH-NH2 group acts as a hydrogen or electron donor and reduces NAD+ or NADP.
Identifier: GO:0016639
Parent terms: is a oxidoreductase activity, acting on the CH-NH2 group of donors
Child terms with annotated genes: amino-acid dehydrogenase [NAD(P)+] activity (4)
Aspect: molecular function
Evidence codes: IEA electronic annotation

Genes annotated directly (3):
- A0A8I3P3N0: enables, IEA
- A0A8I3Q2X4: enables, IEA
- GLUD1 (glutamate dehydrogenase 1): enables, IEA

Further genes annotated to more specific terms (1):
ASPDH
